# H2810

Organism: Homo sapiens
Source: Harmonizome dataset COSMIC Cell Line Gene CNV Profiles
Set type: cell line
Association: gene-cell line associations by copy number variation of gene across cell lines
Measurement: copy number variation by microarray

cell line derived from -666 (Catalogue of Somatic Mutations In Cancer)

Low copy number (11):
- CAMK2D (calcium/calmodulin dependent protein kinase II delta)
- IZUMO3 (IZUMO family member 3)
- IFNA5 (interferon alpha 5)
- KLHL9 (kelch like family member 9)
- ELAVL2 (ELAV like RNA binding protein 2)
- IFNA6 (interferon alpha 6)
- IFNA13 (interferon alpha 13)
- IFNA2 (interferon alpha 2)
- IFNA8 (interferon alpha 8)
- IFNA1 (interferon alpha 1)
- IFNE (interferon epsilon)
